cyclin k-cdk13 complex
Homo sapiens, Harmonizome dataset COMPARTMENTS Text-mining Protein Localization Evidence Scores

A protein complex consisting of cyclin Kand cyclin-dependent kinase 13 (CDK13). Cyclins are characterized by periodicity in protein abundance throughout the cell cycle. Cyclin-dependent kinases represent a family of serine/threonine protein kinases that become active upon binding to a cyclin regulatory partner. (Gene Ontology, GO_0002945)

Set type: cellular component
Association: protein-cellular component associations from automated text-mining of biomedical literature
Measurement: association by text-mining

Genes (8):
- CDK12 (cyclin dependent kinase 12)
- CDK13 (cyclin dependent kinase 13)
- CCNK (cyclin K)
- FANCI (FA complementation group I)
- JAG2 (jagged canonical Notch ligand 2)
- FANCD2 (FA complementation group D2)
- ATR (ATR checkpoint kinase)
- BRCA1 (BRCA1 DNA repair associated)
